# cis-regulatory region sequence-specific DNA binding

Organism: Arabidopsis thaliana
Source: Gene Ontology annotations
Aspect: molecular function
Evidence codes: IBA biological aspect of ancestor; IDA direct assay; IEA electronic annotation; IPI physical interaction

Binding to a specific upstream regulatory DNA sequence (transcription factor recognition sequence or binding site, located in cis relative to the transcription start site (i.e., on the same strand of DNA) of a gene transcribed by some RNA polymerase. Cis-regulatory sites are often referred to as a sequence motifs, enhancers, or silencers.

Genes annotated directly (41):
- BPC2 (basic pentacysteine 2): enables, IDA PMID:33276159; IPI with GALS1 PMID:33276159
- AT4G17810 (C2H2 and C2HC zinc fingers superfamily protein): enables, IDA PMID:31732703; IPI with RSL4, RHD6, RSL2 PMID:31732703; IDA PMID:41574435
- AT5G28300 (Duplicated homeodomain-like superfamily protein): enables, IDA PMID:22325890
- AT4G00270 (DNA-binding storekeeper protein-related transcriptional regulator): enables, IDA PMID:12535344
- FBH3 (basic helix-loop-helix (bHLH) DNA-binding superfamily protein): enables, IDA PMID:22334645; IDA PMID:24261563; IDA PMID:27227462
- CCA1 (circadian clock associated 1): enables, IDA PMID:25246594
- STK (K-box region and MADS-box transcription factor family protein): enables, IPI with XYL1 PMID:34849721
- NAC075 (NAC domain containing protein 75): enables, IDA PMID:33908063
- TCP20 (TEOSINTE BRANCHED 1, cycloidea, PCF (TCP)-domain family protein 20): enables, IDA PMID:22718775
- LBD18 (LOB domain-containing protein 18): enables, IDA PMID:29681137
- NFXL2 (NF-X1-type zinc finger protein NFXL2): enables, IDA PMID:22516817
- MYB20 (myb domain protein 20): enables, IDA PMID:23660402
- ABI5 (Basic-leucine zipper (bZIP) transcription factor family protein): enables, IPI with AT3G02480 PMID:27095403
- ZFP8 (zinc finger protein 8): enables, IDA PMID:41574435
- WHY1 (ssDNA-binding transcriptional regulator): enables, IDA PMID:35510566
- MYB92 (myb domain protein 92): enables, IDA PMID:32246506
- AT2G17150 (Plant regulator RWP-RK family protein): enables, IPI with NIA1 PMID:23511481; IBA
- ARF17 (auxin response factor 17): enables, IDA PMID:23580594
- AT1G64530 (Plant regulator RWP-RK family protein): enables, IDA PMID:23511481; IPI with NIA1 PMID:23511481; IBA
- AT4G38340 (Plant regulator RWP-RK family protein): enables, IPI with NIA1 PMID:23511481; IBA
- AT1G76880 (Duplicated homeodomain-like superfamily protein): enables, IPI with GATL5, MUM4 PMID:35038740
- AT5G06550 (transferring glycosyl group transferase): enables, IDA PMID:22483719; IBA
- AT3G16160 (Tesmin/TSO1-like CXC domain-containing protein): enables, IPI with LOX2 PMID:33492497
- NLP7 (NIN like protein 7): enables, IPI with NIA1 PMID:23511481; IBA
- WRKY46 (WRKY DNA-binding protein 46): enables, IPI with ALMT1 PMID:24118304
- PAN (bZIP transcription factor family protein): enables, IPI with AG PMID:19395638; IBA
- AT1G20640 (Plant regulator RWP-RK family protein): enables, IPI with NIA1 PMID:23511481; IBA
- ARF19 (auxin response factor 19): enables, IDA PMID:29681137
- BZR1 (Brassinosteroid signaling positive regulator (BZR1) family protein): enables, IPI with NSN1 PMID:36748257; IBA
- FBH1 (basic helix-loop-helix (bHLH) DNA-binding superfamily protein): enables, IDA PMID:22334645; IDA PMID:25246594
- FBH4 (basic helix-loop-helix (bHLH) DNA-binding superfamily protein): enables, IDA PMID:22334645
- WRKY10 (WRKY DNA-binding protein 10): enables, IPI with MIR397a PMID:39202400
- ICE1 (basic helix-loop-helix (bHLH) DNA-binding superfamily protein): enables, IDA PMID:31123050
- FBH2 (basic helix-loop-helix (bHLH) DNA-binding superfamily protein): enables, IDA PMID:22334645
- ERF4 (ethylene responsive element binding factor 4): enables, IDA PMID:33709105; IBA
- AT3G16350 (Homeodomain-like superfamily protein): enables, IDA PMID:33048402; IPI with NRT1.1 PMID:33048402
- DREB1A (dehydration response element B1A): enables, IPI with TPPF PMID:31477017; IBA
- BPC1 (basic pentacysteine1): enables, IDA PMID:33276159; IPI with GALS1 PMID:33276159
- AT4G35270 (Plant regulator RWP-RK family protein): enables, IPI with NIA1 PMID:23511481; IBA
- AT3G59470 (Far-red impaired responsive (FAR1) family protein): enables, IDA PMID:25524441
- AT5G63080 (2-oxoglutarate (2OG) and Fe(II)-dependent oxygenase superfamily protein): enables, IDA PMID:22483719

Genes annotated directly: enables, IBA (46):
AHBP-1B, AT1G12890, AT1G28160, AT1G76350, AT1G80580, AT2G43500, AT3G59580, AT4G18450, AT5G07580, AT5G51190, AT5G61590, BEH1, BEH2, BEH3, BEH4, BES1, CBF1, CBF2, CBF4, CRF9, DDF1, ddf2, DRNL, ERF10, ERF104,
ERF11, ERF12, ERF14, ERF3, ERF5, ERF6, ERF7, ERF8, ERF9, ESR1, LEP, OBF5, PUCHI, RRTF1, TGA1, TGA10, TGA3, TGA4, TGA6, TGA7, TGA9

Genes annotated directly: enables, IEA (46):
- AGL103 (AGAMOUS-like 103)
- AGL30 (AGAMOUS-like 30)
- AGL33 (AGAMOUS-like 33)
- AGL34 (AGAMOUS-like-34)
- AGL36 (AGAMOUS-like 36)
- AGL38 (AGAMOUS-like 38)
- AGL39 (AGAMOUS-like 39)
- AGL43 (AGAMOUS-like 43)
- AGL46 (AGAMOUS-like 46)
- AGL48 (AGAMOUS-like 48)
- AGL49 (AGAMOUS-like 49)
- AGL50 (AGAMOUS-like 50)
- AGL51 (AGAMOUS-like 51)
- AGL53 (AGAMOUS-like 53)
- AGL54 (AGAMOUS-like 54)
- AGL55 (AGAMOUS-like 55)
- AGL56 (AGAMOUS-like-56)
- AGL65 (AGAMOUS-like 65)
- AGL75 (AGAMOUS-like 75)
- AGL76 (AGAMOUS-like 76)
- AGL77 (AGAMOUS-like 77)
- AGL80 (AGAMOUS-like 80)
- AGL81 (AGAMOUS-like 81)
- AGL82 (AGAMOUS-like 82)
- AGL83 (AGAMOUS-like 83)
- AGL86 (AGAMOUS-like 86)
- AGL87 (AGAMOUS-like 87)
- AGL89 (AGAMOUS-like 89)
- AGL90 (AGAMOUS-like 90)
- AGL92 (AGAMOUS-like 92)
- AGL93 (AGAMOUS-like 93)
- AGL94 (AGAMOUS-like 94)
- AGL96 (AGAMOUS-like 96)
- AGL97 (AGAMOUS-like 97)
- AGL98 (AGAMOUS-like 98)
- AGL99 (AGAMOUS-like 99)
- AT1G17310 (MADS-box transcription factor family protein)
- AT1G48150 (MADS-box transcription factor family protein)
- AT3G05860 (MADS-box transcription factor family protein)
- AT5G26865 (AGAMOUS-like MADS-box protein)
- AT5G27810 (MADS-box transcription factor family protein)
- AT5G27944 (MADS-box transcription factor family protein)
- AT5G38620 (MADS-box transcription factor family protein)
- AT5G49420 (MADS-box transcription factor family protein)
- AT5G55690 (MADS-box transcription factor family protein)
- PHE1 (MADS-box transcription factor family protein)

Further genes annotated to more specific terms (218):
AG, AGL102, AGL104, AGL105, AGL12, AGL13, AGL14, AGL15, AGL16, AGL17, AGL18, AGL19, AGL20, AGL21, AGL23, AGL24, AGL28, AGL29, AGL31, AGL42, AGL44, AGL52, AGL57, AGL58, AGL59,
AGL6, AGL61, AGL62, AGL66, AGL67, AGL71, AGL72, AGL78, AGL8, AGL85, AGL91, AMS, AP1, AP3, AT-HSFA5, AT-HSFA7B, AT-HSFB2B, AT1G03040, AT1G05710, AT1G05805, AT1G06170, AT1G19485, AT1G22490, AT1G27660, AT1G30670,
AT1G31050, AT1G33070, AT1G49830, AT1G59920, AT1G59930, AT1G61660, AT1G72210, AT1G72350, AT2G14760, AT2G20100, AT2G31730, AT2G34820, AT2G41470, AT2G43140, AT2G45100, AT2G46810, AT3G19500, AT3G20640, AT3G22100, AT3G29340, AT3G61950, AT4G01460, AT4G02880, AT4G05170, AT4G12750,
AT4G18870, AT4G29100, AT4G35540, AT4G36590, AT4G37435, AT4G39160, AT5G35120, AT5G43175, AT5G64980, AT5G65320, ATE2F2, ATH1, B70, BEL1, BEL10, bHLH071, BHLH92, BLH1, BLH11, BLH2, BLH3, BLH4, BLH5, BLH6, BLH7,
BLH8, bZIP19, bZIP23, BZIP24, CAL, CDF1, DEL1, DEL2, DEL3, E2F1, E2F3, FLC, FLP, GOA, HSF A4A, HSF1, HSF3, HSF4, HSFA1D, HSFA1E, HSFA2, HSFA3, HSFA6A, HSFA6B, HSFA7A,
HSFA8, HSFA9, HSFB2A, HSFB3, HSFB4, HSFC1, KNAT1, KNAT2, KNAT3, KNAT4, KNAT5, KNAT6, KNAT7, LEC1, LRL1, LRL2, LRL3, MAF1, MAF3, MAF4, MAF5, MEE65, MYB1, MYB100, MYB105,
MYB109, MYB110, MYB115, MYB117, MYB118, MYB119, MYB2, MYB25, MYB3R-3, MYB3R-4, MYB3R-5, MYB3R2, MYB4R1, MYB52, MYB54, MYB56, MYB64, MYB69, MYB70, MYB73, MYB77, MYB88, MYB98, MYBR1, NF-YB1,
NF-YB10, NF-YB2, NF-YB3, NF-YB4, NF-YB5, NF-YB6, NF-YB7, NF-YB8, NF-YC1, NF-YC2, NF-YC3, NF-YC4, NF-YC5, NF-YC6, NF-YC7, NF-YC8, NF-YC9, PC-MYB1, PI, RHA1, RHD6, RPL, RSL1, RSL2, RSL4,
SEP1, SEP2, SEP3, SEP4, SHA, SHB, SHP1, SHP2, SRD2, STM, SVP, TCP8, TT16, UNE12, WRKY13, WRKY75, YY1, ZAT6

Identifier: GO:0000987
Parent terms: is a transcription cis-regulatory region binding
Child terms with annotated genes: RNA polymerase II cis-regulatory region sequence-specific DNA binding (260); RNA polymerase III cis-regulatory region sequence-specific DNA binding (7)
